Organism: Homo sapiens
Source: SynGO expert annotations, shown on human orthologs

Genes annotated directly (5):
- SLC1A2 (solute carrier family 1 member 2): (Intact tissue, Genetic transformation, Transmembrane transport assay) PMID 25834045
- SLC6A1 (solute carrier family 6 member 1): (Non-neuronal tissue, Over-expression, Transmembrane transport assay) PMID 1975955; (Intact tissue, Genetic transformation, Whole-cell patch clamp, Transmembrane transport assay) PMID 12815026
- SLC6A2 (solute carrier family 6 member 2): (Intact tissue, Genetic transformation, Electrophysiology, Transmembrane transport assay, Voltammetry assay) PMID 10769386
- SLC6A4 (solute carrier family 6 member 4): (Non-neuronal tissue, Over-expression, Transmembrane transport assay) PMID 9037532
- SLC6A5 (solute carrier family 6 member 5): (Intact tissue, Antagonist / agonist, Whole-cell patch clamp) PMID 23486948

Further genes annotated to more specific terms (5):
ARL6IP5, DRD2, DRD3, FLOT1, SYNGR3

Synaptic term: neurotransmitter reuptake
Identifier: GO:0098810
Parent terms: under process in the presynapse
Child terms with annotated genes: regulation of neurotransmitter uptake (5)
